# Venous malformation

Organism: Homo sapiens
Source: DisGeNET, all sources
Class: Congenital Abnormality

Score 0.3 or more (1):
TEK

Score 0.1 to 0.3 (6):
PIK3CA, GLMN, AKT1, KRIT1, PDCD10, CCM2

Score below 0.1, mostly text-mined (31):
- PIK3CB (phosphatidylinositol-4,5-bisphosphate 3-kinase catalytic subunit beta)
- PIK3CD (phosphatidylinositol-4,5-bisphosphate 3-kinase catalytic subunit delta)
- PIK3CG (phosphatidylinositol-4,5-bisphosphate 3-kinase catalytic subunit gamma)
- LGALS3 (galectin 3)
- NTRK1 (neurotrophic receptor tyrosine kinase 1)
- STAT1 (signal transducer and activator of transcription 1)
- ABL1 (ABL proto-oncogene 1, non-receptor tyrosine kinase)
- ANG (angiogenin)
- ANGPT1 (angiopoietin 1)
- ANGPT2 (angiopoietin 2)
- AR (androgen receptor)
- VPS51 (VPS51 subunit of GARP complex)
- CDC42 (cell division cycle 42)
- MTOR (mechanistic target of rapamycin kinase)
- GNAQ (G protein subunit alpha q)
- HTC2 (hypertrichosis 2 (generalized, congenital))
- MAP3K3 (mitogen-activated protein kinase kinase kinase 3)
- MTTP (microsomal triglyceride transfer protein)
- PDCD1 (programmed cell death 1)
- PECAM1 (platelet and endothelial cell adhesion molecule 1)
- PLG (plasminogen)
- SLC2A1 (solute carrier family 2 member 1)
- SMN1 (survival of motor neuron 1, telomeric)
- SMN2 (survival of motor neuron 2, centromeric)
- TAC1 (tachykinin precursor 1)
- TM7SF2 (transmembrane 7 superfamily member 2)
- TWIST1 (twist family bHLH transcription factor 1)
- VEGFA (vascular endothelial growth factor A)
- CD274 (CD274 molecule)
- AGGF1 (angiogenic factor with G-patch and FHA domains 1)
- MIR145 (microRNA 145)

UMLS: C0265950
